negative regulation of lens fiber cell differentiation (GO:1902747)
Homo sapiens, miEAA, GO Annotations indirect mature

microRNAs (200):
hsa-miR-665, hsa-miR-500a-3p, hsa-miR-190a-3p, hsa-miR-3199, hsa-miR-20a-5p, hsa-miR-6816-3p, hsa-miR-520f-3p, hsa-miR-3664-3p, hsa-miR-6516-5p, hsa-miR-1207-5p, hsa-miR-4495, hsa-miR-519d-3p, hsa-miR-548aq-3p, hsa-miR-6893-3p, hsa-miR-520e-3p, hsa-miR-4722-5p, hsa-miR-939-3p, hsa-miR-138-1-3p, hsa-miR-1323, hsa-miR-6891-5p, hsa-miR-5700, hsa-miR-424-5p, hsa-miR-122-5p, hsa-miR-375-3p, hsa-miR-26b-5p,
hsa-miR-24-2-5p, hsa-miR-3916, hsa-miR-6822-5p, hsa-miR-520a-3p, hsa-miR-31-5p, hsa-miR-548az-5p, hsa-miR-4477b, hsa-miR-411-3p, hsa-miR-548e-3p, hsa-miR-520g-3p, hsa-miR-520c-3p, hsa-miR-520b-3p, hsa-miR-487a-3p, hsa-miR-379-3p, hsa-miR-365b-5p, hsa-miR-21-5p, hsa-miR-4428, hsa-miR-3201, hsa-miR-548az-3p, hsa-miR-132-3p, hsa-miR-548ax, hsa-miR-4698, hsa-miR-526b-3p, hsa-miR-4695-5p, hsa-miR-425-5p,
hsa-miR-4662b, hsa-miR-148a-3p, hsa-miR-520d-3p, hsa-miR-4720-3p, hsa-miR-767-5p, hsa-miR-3615, hsa-miR-195-5p, hsa-miR-324-3p, hsa-miR-6742-3p, hsa-miR-558, hsa-miR-20b-5p, hsa-miR-3121-3p, hsa-miR-548e-5p, hsa-miR-548a-3p, hsa-miR-103a-3p, hsa-miR-4791, hsa-miR-6840-3p, hsa-miR-373-3p, hsa-miR-27a-3p, hsa-miR-6783-3p, hsa-miR-4476, hsa-miR-548ar-3p, hsa-miR-124-3p, hsa-miR-4668-3p, hsa-miR-1343-3p,
hsa-miR-548ae-3p, hsa-miR-3680-3p, hsa-miR-8052, hsa-miR-557, hsa-miR-106a-5p, hsa-miR-126-5p, hsa-miR-615-5p, hsa-miR-548o-3p, hsa-miR-190b-5p, hsa-miR-4768-3p, hsa-miR-5692a, hsa-miR-4487, hsa-miR-548t-5p, hsa-miR-4715-5p, hsa-miR-6077, hsa-miR-6798-5p, hsa-miR-4696, hsa-miR-4699-5p, hsa-miR-302d-3p, hsa-miR-338-5p, hsa-miR-548s, hsa-miR-181a-5p, hsa-miR-374b-3p, hsa-miR-545-3p, hsa-miR-370-3p,
hsa-miR-302a-3p, hsa-miR-17-5p, hsa-miR-602, hsa-miR-451b, hsa-miR-365a-5p, hsa-miR-6842-3p, hsa-miR-548x-3p, hsa-miR-186-5p, hsa-miR-4647, hsa-miR-3117-5p, hsa-miR-8085, hsa-miR-16-5p, hsa-miR-455-3p, hsa-miR-302c-3p, hsa-miR-548ao-5p, hsa-miR-647, hsa-miR-335-5p, hsa-miR-190a-5p, hsa-miR-302e, hsa-miR-7-1-3p, hsa-miR-6722-3p, hsa-miR-15b-5p, hsa-miR-626, hsa-miR-4524a-5p, hsa-miR-3160-3p,
hsa-miR-215-5p, hsa-miR-98-5p, hsa-miR-6512-5p, hsa-miR-6731-5p, hsa-miR-7114-3p, hsa-miR-497-5p, hsa-miR-5003-3p, hsa-miR-4763-3p, hsa-miR-6086, hsa-miR-8063, hsa-miR-155-5p, hsa-miR-1277-5p, hsa-miR-302b-3p, hsa-miR-548av-3p, hsa-miR-140-5p, hsa-miR-520h, hsa-miR-31-3p, hsa-miR-1266-5p, hsa-miR-4518, hsa-miR-4662a-5p, hsa-miR-1914-5p, hsa-miR-6499-3p, hsa-miR-6834-3p, hsa-miR-944, hsa-miR-4796-3p,
hsa-miR-505-5p, hsa-miR-126-3p, hsa-miR-5011-5p, hsa-miR-4804-3p, hsa-miR-4714-3p, hsa-miR-646, hsa-miR-548aj-3p, hsa-miR-6838-5p, hsa-miR-5585-5p, hsa-miR-450b-5p, hsa-miR-7-2-3p, hsa-miR-4686, hsa-miR-486-3p, hsa-miR-377-5p, hsa-miR-580-3p, hsa-miR-3175, hsa-miR-1-3p, hsa-miR-6876-3p, hsa-miR-802, hsa-miR-6852-5p, hsa-miR-93-5p, hsa-miR-4712-3p, hsa-miR-4275, hsa-miR-4426, hsa-miR-6859-5p,
hsa-miR-6776-3p, hsa-miR-507, hsa-miR-3173-3p, hsa-miR-589-3p, hsa-miR-548f-3p, hsa-miR-3619-3p, hsa-miR-106b-5p, hsa-miR-5586-3p, hsa-miR-6805-5p, hsa-miR-503-5p, hsa-miR-372-3p, hsa-miR-6876-5p, hsa-miR-25-5p, hsa-miR-658, hsa-miR-1180-5p, hsa-miR-380-3p, hsa-miR-194-5p, hsa-miR-192-5p, hsa-miR-6721-5p, hsa-miR-15a-5p, hsa-miR-1909-3p, hsa-miR-23a-3p, hsa-miR-4524b-5p, hsa-miR-3125, hsa-miR-1277-3p
